GO Molecular Function 2018
Organism: Drosophila melanogaster
Source: FlyEnrichr
Each entry lists genes annotated to a Gene Ontology molecular function.

APP-BP1, Uba1, Aos1, Uba2, Uba3, Uba4, Uba5, Atg7 (small protein activating enzyme activity (GO:0008641))
ACOX1, Acox3, Coprox, CG4586, Acox57D-p, Ppox, CG17544, Acox57D-d (oxidoreductase activity, acting on the CH-CH group of donors, oxygen as acceptor (GO:0016634))
Pal1, Pal2, Adsl, Phm, Argl (amidine-lyase activity (GO:0016842))
kri, dnk, Adk1, Adk3, l(2)k01209, CG12016, Adk2, ND-42 (nucleoside kinase activity (GO:0019206))
cbc, CG8414, Adk3, PNKP, awd, nmdyn-D6, nmdyn-D7 (nucleobase-containing compound kinase activity (GO:0019205))
nrv3, CG11703, Atpalpha, JYalpha, nrv2, CG5250, CG33310, nrv1 (potassium-transporting ATPase activity (GO:0008556))
wwk, subdued, tty, CG6938, CG14540, Best1, CG3638, CG10353 (intracellular chloride channel activity (GO:0061778))
CG10029, Pdi, Qsox3, Qsox4, Ero1L, ERp60 (intramolecular oxidoreductase activity, transposing S-S bonds (GO:0016864))
Letm1, CG17167, Nckx30C, zyd, Calx, CG12061, CG1090 (calcium:cation antiporter activity (GO:0015368))
CG32110, pira, velo, CR11023, Ulp1 (SUMO-specific protease activity (GO:0016929))
CG32110, pira, velo, CR11023, Ulp1 (ubiquitin-like protein-specific isopeptidase activity (GO:0070138))
Pka-C2, Pka-C3, CG4839, for, CG12069, Pkg21D (cyclic nucleotide-dependent protein kinase activity (GO:0004690))
ort, SecCl, Rdl, Grd, GluClalpha, Lcch3, HisCl1, alka (ligand-gated anion channel activity (GO:0099095))
whd, CPT2, CROT, CG5265, CG5122, CRAT (carnitine O-acyltransferase activity (GO:0016406))
sp3, CG5026, mtm, Synj, CG14411, EDTP, Pten, Sac1 (phosphatidylinositol monophosphate phosphatase activity (GO:0052744))
CG2930, CG31229, CG9444, Sec61alpha, yin, Ttc1 (peptide transmembrane transporter activity (GO:1904680))
CG9706, NAAT1, CG1698, CG4476, CG8850, List, CG15279 (solute:cation symporter activity (GO:0015294))
CG1544, BckdhB, Ogdh, CG33791, BckdhA (oxidoreductase activity, acting on the aldehyde or oxo group of donors, disulfide as acceptor (GO:0016624))
CG9391, CG15743, CG17029, CG9389, CG17026, CG17028, CG17027 (inositol monophosphate phosphatase activity (GO:0052834))
Gclc, TTLL3B, TTLL3A, Ppcs, CG1578, Fpgs2 (acid-amino acid ligase activity (GO:0016881))
CG1774, CG16986, Hibch, CG1638, CG16985, CG1635, CG13771 (CoA hydrolase activity (GO:0016289))
Bcat, CG11899, Oat, CG8745, Got2, Got1, Agxt, Gabat (transaminase activity (GO:0008483))
CG33303, Ostgamma, Stt3B, Ost48, OstDelta, CG33774 (oligosaccharyl transferase activity (GO:0004576))
Gnpat, ChAT, CG5265, CG5122, CRAT (O-acetyltransferase activity (GO:0016413))
Acat1, Mtpbeta, Acat2, CG6178, yip2 (C-acyltransferase activity (GO:0016408))
Rnmt, Cmtr1, Mettl14, Mettl3, aft (mRNA methyltransferase activity (GO:0008174))
sp3, CG42271, Synj, Sac1, CG6707 (phosphatidylinositol phosphate 4-phosphatase activity (GO:0034596))
PTPMT1, INPP5E, Synj, Ocrl, CG6707 (phosphatidylinositol-4,5-bisphosphate phosphatase activity (GO:0106019))
PolD1, CG3358, PolE1, CG3165, Snm1, Gen (exodeoxyribonuclease activity, producing 5'-phosphomonoesters (GO:0016895))
CtsL1, CtsL2, Dark, Dredd, CtsK1, CtsK2 (peptidase activator activity involved in apoptotic process (GO:0016505))
obe, mle, Brr2, Ddx1, Sec63 (purine NTP-dependent helicase activity (GO:0070035))
Dh44-R1, hec, Pdfr, Dh44-R2, Dh31-R (calcitonin family receptor activity (GO:0097642))
SdhAL, Sirup, Dhod, SdhD, SdhCL, SdhC, SdhB, SdhA (oxidoreductase activity, acting on the CH-CH group of donors, quinone or related compound as acceptor (GO:0016635))
CG16790, CG10214, Dis3, PNPase, Snp, Dis3l2, CG44249 (exoribonuclease activity, producing 5'-phosphomonoesters (GO:0016896))
pain, na, Drip, Tmc, nompC, iav, AQP (substrate-specific channel activity (GO:0022838))
GC2, VGlut, GC1, Eaat1, Eaat2, aralar1 (acidic amino acid transmembrane transporter activity (GO:0015172))
Edem2, Edem1, LManII, alpha-Man-Ib, alpha-Man-IIb, alpha-Man-Ic, LManI, alpha-Man-Ia (mannosyl-oligosaccharide mannosidase activity (GO:0015924))
GABA-B-R2, Rdl, GABA-B-R3, Grd, GABA-B-R1, Lcch3 (GABA receptor activity (GO:0016917))
GC2, GC1, CNT2, CNT1, dmGlut, VGAT, ChT (solute:sodium symporter activity (GO:0015370))
r, CG17486, GatB, Nadsyn, GatA, AsnS, GatC, bur (carbon-nitrogen ligase activity, with glutamine as amido-N-donor (GO:0016884))
